NEK6 (NIMA related kinase 6)
Homo sapiens, KEA3, Cheng.KSIN library

Content: kinase-substrate interactions compiled by Cheng and colleagues

Substrates (27):
CDK7, CSRP3, DCP1A, DDR1, FABP4, GRIN1, HCLS1, HLCS, HSF1, KAT5, MDM4, MFN1, NAA16, NUP98, PAXBP1, PDK2, PSMA7, PSMA8, RAB14, RBL2, RPS6KB1, SGK1, SMC3, SNRNP70, SRA1,
TRIP10, ZNF346
